# derangement

Organism: Homo sapiens
Source: Harmonizome dataset GeneRIF Biological Term Annotations
Set type: biological term
Association: gene-biological term associations from literature-supported statements describing functions of genes
Measurement: association by literature curation

Genes (14):
- ADAMTS5 (ADAM metallopeptidase with thrombospondin type 1 motif 5)
- AR (androgen receptor)
- BGLAP (bone gamma-carboxyglutamate protein)
- DLD (dihydrolipoamide dehydrogenase)
- DVL1 (dishevelled segment polarity protein 1)
- E2F1 (E2F transcription factor 1)
- HTR2C (5-hydroxytryptamine receptor 2C)
- IL18 (interleukin 18)
- IVD (isovaleryl-CoA dehydrogenase)
- NPBWR1 (neuropeptides B and W receptor 1)
- PTCH1 (patched 1)
- RAPGEF1 (Rap guanine nucleotide exchange factor 1)
- SREBF1 (sterol regulatory element binding transcription factor 1)
- TNFSF14 (TNF superfamily member 14)
